Pathway: L-lysine biosynthesis IV
Species: Saccharomyces cerevisiae
Database: YeastCyc, ConsensusPathDB

Genes (7):
ARO8, LYS1, LYS9, LYS12, LYS21, LYS20, LYS4
